Abnormal Humerus Morphology MP:0005296
Mus musculus, Enrichr library MGI Mammalian Phenotype Level 4 2024

Set type: genes associated with a phenotype
Resource: http://www.informatics.jax.org/

Genes (42):
- Tram2 (translocating chain-associating membrane protein 2)
- Sox9 (SRY (sex determining region Y)-box 9)
- Rala (Ras like proto-oncogene A)
- Ihh (Indian hedgehog)
- Timp1 (tissue inhibitor of metalloproteinase 1)
- TP63
- Rpl38 (ribosomal protein L38)
- Runx2 (runt related transcription factor 2)
- Cpap (centrosome assembly and centriole elongation protein)
- Col1a1 (collagen, type I, alpha 1)
- Sparc (secreted acidic cysteine rich glycoprotein)
- Smpd3 (sphingomyelin phosphodiesterase 3, neutral)
- Npat (nuclear protein in the AT region)
- Pax1 (paired box 1)
- Hoxc8 (homeobox C8)
- Cibar1 (CBY1 interacting BAR domain containing 1)
- Snapc4 (small nuclear RNA activating complex, polypeptide 4)
- Cyp27b1 (cytochrome P450, family 27, subfamily b, polypeptide 1)
- Ror2 (receptor tyrosine kinase-like orphan receptor 2)
- Duoxa2 (dual oxidase maturation factor 2)
- Sik3 (SIK family kinase 3)
- Gsc (goosecoid homeobox)
- Fbf1 (Fas binding factor 1)
- Sp8 (trans-acting transcription factor 8)
- Col9a2 (collagen, type IX, alpha 2)
- Dusp3 (dual specificity phosphatase 3 (vaccinia virus phosphatase VH1-related))
- Shh (sonic hedgehog signaling molecule)
- Fgf9 (fibroblast growth factor 9)
- Tent5a (terminal nucleotidyltransferase 5A)
- Foxc1 (forkhead box C1)
- Hspg2 (perlecan (heparan sulfate proteoglycan 2))
- Wnt7a (WNT family member 7A)
- Tgfb2 (transforming growth factor, beta 2)
- Fbn2 (fibrillin 2)
- Lrrk1 (leucine-rich repeat kinase 1)
- Tbx15 (T-box 15)
- Nsun2 (NOL1/NOP2/Sun domain family member 2)
- Cdkn1c (cyclin dependent kinase inhibitor 1C)
- MORC2
- Pgr (progesterone receptor)
- Bmp5 (bone morphogenetic protein 5)
- Fgfr3 (fibroblast growth factor receptor 3)
